acetyltransferase activity (GO:0016407)
Drosophila melanogaster, FlyEnrichr library GO Molecular Function 2018

Set type: genes annotated to a Gene Ontology molecular function

Genes (14):
- Gbp2 (Growth-blocking peptide 2)
- eco (Establishment of cohesion)
- san (separation anxiety)
- Gnpnat (Glucosamine-phosphate N-acetyltransferase)
- AANATL5 (Arylalkylamine N-acetyltransferase-like 5)
- Dbct (Dihydrolipoamide branched chain transacylase E2)
- CG4210 (uncharacterized protein)
- CG31493 (uncharacterized protein)
- CG17375 (uncharacterized protein)
- AANATL2 (Arylalkylamine N-acetyltransferase-like 2)
- Elp3 (Elongator complex protein 3)
- AANATL3 (Arylalkylamine N-acetyltransferase-like 3)
- AgmNAT (Agmatine N-acetyltransferase)
- AANATL6 (Arylalkylamine N-acetyltransferase-like 6)
